Organism: Gallus gallus
Source: Gene Ontology annotations
Aspect: biological process
Evidence codes: IBA biological aspect of ancestor; IEA electronic annotation

Genes annotated directly (4):
- RNF34 (ring finger protein 34): involved in, IBA; IEA
- RFFL (ring finger and FYVE like domain containing E3 ubiquitin protein ligase): involved in, IBA; IEA
- FAIM2 (Fas apoptotic inhibitory molecule 2): involved in, IBA
- TMBIM1 (transmembrane BAX inhibitor motif containing 1): involved in, IBA; IEA

Genes annotated directly: involved in, IEA (9):
BRCA1, FGB, FGG, GPX1, HMOX1, LOC107049501, LOC378902, SFRP2, TNFAIP3

Further genes annotated to more specific terms (1):
PARK7

GO term: negative regulation of extrinsic apoptotic signaling pathway via death domain receptors
Any process that stops, prevents or reduces the frequency, rate or extent of extrinsic apoptotic signaling pathway via death domain receptors.
Identifier: GO:1902042
Synonyms: down regulation of extrinsic apoptotic signaling pathway via death domain receptors; down-regulation of extrinsic apoptotic signaling pathway via death domain receptors; downregulation of extrinsic apoptotic signaling pathway via death domain receptors
Parent terms: is a regulation of extrinsic apoptotic signaling pathway via death domain receptors; is a negative regulation of extrinsic apoptotic signaling pathway
Regulates: negatively regulates extrinsic apoptotic signaling pathway via death domain receptors
Child terms with annotated genes: negative regulation of TRAIL-activated apoptotic signaling pathway (1)
